Organism: Homo sapiens
Source: Harmonizome dataset TargetScan Predicted Conserved microRNA Targets
Set type: microRNA
Association: target gene-microRNA associations predicted using conserved miRNA seed sequences
Measurement: association by computational motif search

Genes (585):
ERRFI1, NREP, PSIP1, FRAT2, CRYBA1, KRTAP24-1, ZFAND3, ATP2A2, LINC01600, ADORA3, LGALSL, SLC13A1, CDC50A, FAM133B, LRP2, LPGAT1, NAA15, SRD5A2, SMARCE1, DNAJB1, KHDC4, AICDA, KCNJ13, DOCK4, TNPO1,
SCN1A, PPP6C, N4BP2L2, SNTB2, MBNL1, SORL1, NUP98, RFX7, PANK3, PRCD, ZBTB33, COG5, CD163, LEPROTL1, FAM110D, PLAG1, CDKN1C, SLC18B1, ARL8B, NMT1, NOMO2, SCN2A, STRN, LPAR4, DTD2,
SPTSSB, THEM4, SULF1, RAB3GAP2, SMG7, KCNIP1, KICS2, NOMO1, NOMO3, FAT4, EIF2B2, GPR179, GPR6, TMEM225, APCDD1L, BSDC1, DCAF5, FAABTP, ARHGAP25, CELF1, PGF, UCHL1, YWHAB, MAP1B, TLK1,
GDNF, TSC22D1, DPP4, RAPGEFL1, PROSER1, SDAD1, SP5, TOMM22, SCAMP3, SIRT3, NOS1, IHH, PRR3, TGIF2, KCNC2, MLIP, GALNT1, JPH1, FBLN5, LRP12, VGLL4, FAM20B, BTAF1, RCSD1, ATG16L1,
CCDC184, ATP8A1, IRS1, ABCF1, PPP1R10, USP30, AHCYL1, MTFR1, PER1, ZFHX3, DLL1, CHP1, DMXL2, ZBTB38, ARID1A, DOLPP1, PIM1, DNAJC16, GPR156, SRRM1, MOSMO, TPP1, CSF1, FOXP2, PPIP5K1,
TMEM248, ZNF217, MTCL1, SOX8, CD8B, FNDC5, SLITRK1, PPARGC1A, TFAP2D, NDRG3, SEMA3D, ENAH, TFDP2, TNFAIP8, RBM25, CDH11, DEK, SLC12A9, PAFAH1B2, RAB5B, NDC1, ESRRG, RAB6A, MAK, SOS2,
SNX9, NAA30, SHOC2, PRR14L, BTLA, THY1, ST8SIA1, MIER3, SPCS2, PTGS2, UGGT1, F8, TRA2B, SRSF6, IP6K2, SNCA, DRP2, PLPP3, GIGYF2, FGD6, ZNF641, ARL8A, TLE4, TIMP2, ARHGAP26,
MIPOL1, SCN3A, TASOR, GRK3, CPSF4, TGOLN2, BCL2L2, CTNNBIP1, GCC2, LRP1B, UBE4A, LRP8, HMGN3, RUBCN, PLEKHG3, TAB3, USP9Y, PDIK1L, STAG2, APH1A, MAP4, AKAP12, PYM1, ATP9A, ITGB8,
NOTCH2, MYO1C, LIPG, SLCO3A1, DDRGK1, ARL5B, NPTN, ARGLU1, POU4F1, SLC8A1, PPP1R12A, PLS3, IVNS1ABP, VSTM4, MECOM, IL17RD, IRS2, DYNLT5, NFATC3, ADAMTS16, LRP1, SMARCA5, SPOPL, SCG3, SPATS2L,
ERCC6L2, PTPRD, ACOX1, NPTX1, CDH8, PURB, C1orf115, FIGN, VANGL2, NR3C1, ELAPOR2, PRICKLE2, CCNT2, PSD, BTN1A1, RAP2B, FAM53C, PDXDC1, MCTS1, CCDC6, ITPR2, BMP2, SLC4A4, GPN1, POP4,
CMTM4, CCDC141, USH2A, CHD9, MOCS1, PARP16, KCNH8, GATAD2B, KBTBD2, CWC25, NLGN1, MEST, GPR85, S1PR3, CNTLN, SFTPA2, SORCS1, QKI, SSR1, COXFA4, CDS2, ARRDC3, CDK6, NEO1, PURA,
ISL1, TBCK, UBE2R2, XPO4, F11R, MOBP, NFKB1, TMEM126B, NHSL3, EXOC3L2, MTMR3, KLLN, EPB41L1, ASPHD2, YWHAH-AS1, CLINT1, EYA4, MAST4, CUL2, JPH2, BAZ2A, GLG1, ZNF395, SNX2, ZNRF3,
C3orf18, MTPN, STX6, TMED9, DNAJC3, GNB1, CLDN2, RAVER1, DCAF10, RASSF5, NR1D2, TNFSF13B, KLHL15, EMSY, ZBTB35, ATP11B, ELOVL5, ATRX, KPNA4, DOCK5, AK2, DIO3, PTPRE, SP1, USP24,
ST13, TRDMT1, POU2F1, RBBP5, SMPD3, HNRNPA3, RBM19, PLD2, DUSP8, CYBRD1, GRB2, RAB14, RAB8B, KRTAP4-4, TENM1, SPTBN1, FIBCD1, ADAMTS2, PRKG1, ARHGEF12, LHX6, EPG5, ILRUN, BRCA1, RIMBP2,
FOXF1, TMEM53, SLC23A2, FLRT2, GPD1, HDLBP, EGFLAM, PCDH19, PCYT1B, OXR1, RABL3, KRTAP10-4, PTGS1, SORBS1, FGF14, EDARADD, EGR3, NCOA3, RPP14, SMYD5, LYSMD3, ITM2C, PHLPP2, CHPF, KANSL3,
POLR2F, LMO4, BHLHE41, TMEM33, SHOX2, LRRFIP1, WDR82, COL4A1, VASP, EN2, CPEB1, UBE2O, FAM135B, DENND1B, TOX2, NSD1, CLASP1, DHRS4L1, CHURC1, LEMD2, HMGB3, SHCBP1, BCL2L11, SRRM4, BCL11B,
HMGCS1, MANEA, GFRA1, PAN2, TENT4B, PNRC2, TMEM97, KRTAP2-1, PPP2CA, CTNND1, RBP3, TSPAN14, PHF6, KRTAP10-8, NFATC4, DCUN1D5, KRTAP2-2, CIPC, TMEM127, KRTAP10-1, RBMS1, CIT, ALG9, SAMD4B, UBAP2L,
SLC24A4, TNFAIP3, SLC25A25, MBOAT2, RUNX1, RUNX1T1, SCNM1, SLC25A44, CREBL2, TNFAIP8L2-SCNM1, SLC39A13, HNRNPU, JADE1, ZNF710, PTGER3, MIGA2, OLA1, UBE2Z, AP1S3, STK16, KPNA1, MAP4K4, CCNY, FHIP2B, CYP20A1,
ZFP3, SAMD4A, SCN5A, PHF14, NR2E1, PTGR3, DAGLA, CREBZF, CHD2, MED12L, KCNC4, SIX4, GSK3B, PIK3R1, SLC7A14, LPIN2, NRARP, MINK1, B3GALT5, CALU, DICER1, ZKSCAN1, CAMK2D, LRRC8C, VAPB,
CELF2, KITLG, NRAS, GABPA, TMEM135, ENC1, PLEKHM1, UBN2, ASXL1, TMEM132E, SMARCC1, C6orf89, UBE2B, PLXNA4, SUB1, CALM1, TBC1D13, CREB5, LIFR, SEPSECS, VPS53, USP9X, GRB10, SHB, ETV1,
ZNF609, ZMYM2, NKX3-2, EXOC5, CPD, BCAP29, RC3H1, SLC30A8, PDE11A, MYCBP, PTAR1, ARL4C, TNRC18, CUL3, REEP2, PECAM1, SAMD12, BCL9L, GNL3L, ABHD5, CHAC1, TOR1AIP2, FKBP4, PTPN1, CBX5,
FRMPD4, SHANK2, LIN54, FBXL20, CPEB4, IPO9, TAOK1, SHROOM4, ANKRD52, PCGF3, UBE2H, UBOX5, HEMK1, AGO1, SF3B3, TANC2, PIP4K2B, EFR3B, TTPAL, SPIN3, ONECUT2, BPNT2, PI15, MBNL3, MICOS10-NBL1,
NBL1, XYLT1, MAP3K2, PDLIM5, ZCCHC14, HS6ST3, AMMECR1L, MTF1, CBL, CREB1, PHF21A, SNPH, MTDH, AAK1, DCLK1, SUSD6, USP20, SV2B, TET3, INO80D, RAPGEF1, ZBTB44, BAHD1, TMEM86A, C11orf87,
NAV1, FMNL3, BNC2, VSIR, IGF1R, NDOR1, CBFA2T2, RTL6, ZNF618, UTP25

Gene set: hsa-miR-4291
Link: http://www.targetscan.org/cgi-bin/targetscan/vert_70/targetscan.cgi?mirg=hsa-miR-4291
